Compound: BIRB-796
Species: Homo sapiens
Database: DSigDB
Evidence: kinase inhibitor profiling, Kinome Scan panel

Targets (36):
- ABL1 (ABL proto-oncogene 1, non-receptor tyrosine kinase): Kd 800.0 nM; Kd 830.0 nM; Kd 550.0 nM; Kd 59.0 nM
- ANKK1 (ankyrin repeat and kinase domain containing 1): Kd 1000.0 nM
- BLK (BLK proto-oncogene, Src family tyrosine kinase): Kd 680.0 nM
- CDC42BPB (CDC42 binding protein kinase beta): Kd 910.0 nM
- CDK19 (cyclin dependent kinase 19): Kd 200.0 nM
- CDK8 (cyclin dependent kinase 8): Kd 220.0 nM
- DDR1 (discoidin domain receptor tyrosine kinase 1): Kd 1.9 nM
- DDR2 (discoidin domain receptor tyrosine kinase 2): Kd 33.0 nM
- EPHA3 (EPH receptor A3): Kd 880.0 nM
- EPHA7 (EPH receptor A7): Kd 860.0 nM
- EPHA8 (EPH receptor A8): Kd 270.0 nM
- EPHB2 (EPH receptor B2): Kd 440.0 nM
- FLT1 (fms related receptor tyrosine kinase 1): Kd 410.0 nM
- FLT3 (fms related receptor tyrosine kinase 3): Kd 890.0 nM
- KIT (KIT proto-oncogene, receptor tyrosine kinase): Kd 260.0 nM; Kd 230.0 nM; Kd 170.0 nM
- MAP3K20 (mitogen-activated protein kinase kinase kinase 20): Kd 860.0 nM
- MAP3K7 (mitogen-activated protein kinase kinase kinase 7): Kd 150.0 nM
- MAP4K4 (mitogen-activated protein kinase kinase kinase kinase 4): Kd 90.0 nM
- MAPK10 (mitogen-activated protein kinase 10): Kd 110.0 nM
- MAPK11 (mitogen-activated protein kinase 11): Kd 7.2 nM
- MAPK12 (mitogen-activated protein kinase 12): Kd 2.9 nM
- MAPK13 (mitogen-activated protein kinase 13): Kd 78.0 nM
- MAPK14 (mitogen-activated protein kinase 14): Kd 0.45 nM
- MAPK9 (mitogen-activated protein kinase 9): Kd 7.3 nM
- MINK1 (misshapen like kinase 1): Kd 310.0 nM
- NLK (nemo like kinase): Kd 1000.0 nM
- NTRK1 (neurotrophic receptor tyrosine kinase 1): Kd 1000.0 nM
- NTRK2 (neurotrophic receptor tyrosine kinase 2): Kd 570.0 nM
- NTRK3 (neurotrophic receptor tyrosine kinase 3): Kd 190.0 nM
- PTK2B (protein tyrosine kinase 2 beta): Kd 990.0 nM
- RET (ret proto-oncogene): Kd 500.0 nM; Kd 240.0 nM
- SLK (STE20 like kinase): Kd 150.0 nM
- STK10 (serine/threonine kinase 10): Kd 12.0 nM
- TEK (TEK receptor tyrosine kinase): Kd 20.0 nM
- TIE1 (tyrosine kinase with immunoglobulin like and EGF like domains 1): Kd 8.3 nM
- TNIK (TRAF2 and NCK interacting kinase): Kd 140.0 nM
